Organism: Homo sapiens
Source: DoRothEA, low-confidence levels D and E
Confidence scale: A (highest, curated) to E (lowest, predicted from motifs or co-expression)

Confidence E, negative mode of regulation (732):
AAR2, ABCB8, ABCF3, ABHD17A, ABHD8, ABRACL, ABT1, ACAD9, ACTL10, ACTL6A, ADAT3, ADCK1, ADCK5, ADISSP, ADPRS, AGPAT1, AGPAT3, AHSA1, AKT1S1, ALDH16A1, ALG12, ALG3, ANAPC11, ANAPC7, ANKRD54,
ANKS3, ANKS6, ANTKMT, AP4M1, AP5S1, APBA3, APEH, APEX2, ARAF, ARFGAP2, ARFRP1, ARHGEF11, ARID1A, ARMC5, ARMC6, ASB6, ASPSCR1, ATAD3A, ATP13A2, ATXN7L2, ATXN7L3, AUP1, AURKAIP1, B3GALT6, B3GAT3,
B4GALT7, B9D2, BABAM1, BAG6, BANF1, BAP1, BCL7B, BCS1L, BLOC1S3, BOLA1, BORCS6, BRD2, BRMS1, BRPF1, BSCL2, BTBD2, C11orf68, C12orf43, C14orf119, C19orf25, C19orf47, C19orf53, C1orf56, C8orf82, CACFD1,
CACTIN, CAD, CANT1, CCDC106, CCDC124, CCDC137, CCDC142, CCDC22, CCDC61, CCDC71, CCDC97, CCNQ, CCT3, CD2BP2, CDIP1, CDK2AP2, CDK5, CENPB, CEP89, CHCHD1, CHCHD5, CHMP1A, CHMP6, CHMP7, CHRNA10,
CHTF8, CIZ1, CLBA1, CLN6, CLPTM1, CLTA, CNOT11, CNPPD1, COA3, COASY, COG4, COG8, COMMD5, COPS6, COPS7A, COQ8B, COQ9, CORO1B, COX10, CRAMP1, CRTC1, CSK, CTBP1, CTDNEP1, CTNS,
CTU1, CTU2, CYB561A3, CYB561D1, CYB561D2, CYP20A1, DBNL, DDA1, DDX49, DDX56, DEAF1, DEF8, DENND4B, DGCR8, DGKQ, DHX34, DMAC2, DNAAF5, DNAJB2, DNAJC30, DNAL4, DOHH, DOLK, DOLPP1, DPM2,
DPP9, DTYMK, DXO, DYNC2I2, E2F4, E4F1, ECE2, ECSIT, EDC3, EEF1D, EEFSEC, EIF4E2, EIF6, ELMOD3, ELOF1, ELP5, ELP6, ENTR1, ENTREP3, ERAL1, ESRRA, EVI5L, EXTL3, FAAP100, FADD,
FAM174C, FAM234A, FAM32A, FAM50A, FAM86C1P, FAM89B, FARSA, FASTK, FBRS, FBXL15, FBXL19, FBXL6, FBXL8, FBXW5, FDX2, FEM1A, FEM1C, FIBP, FKBP2, FKRP, FLAD1, FTSJ3, FZD8, GADD45GIP1, GAS2L1,
GATD1, GEMIN6, GEMIN7, GET3, GHDC, GIPC1, GLYR1, GMEB1, GMPPB, GOLGA3, GPAA1, GPATCH3, GPN2, GPR137, GPS1, GRWD1, GSK3A, GTF3C5, GTPBP6, HCFC1, HDHD3, HDHD5, HGH1, HMBS, HNRNPUL2,
HPS1, HSD11B1L, HSPBP1, IDH3B, IMP3, ING5, INKA2, INPP5E, INTS1, INTS15, INTS5, IP6K1, IPO13, IQCE, IRF2BP1, IRF4, IRGQ, ISOC2, JAGN1, JMJD4, JMJD8, JOSD2, JRK, JTB, KATNIP,
KCTD15, KCTD21, KEAP1, KIF1C, KLC2, KLHL17, KLHL22, KLHL35, KPTN, KRABD3, KRTCAP2, L3MBTL2, LAGE3, LAMTOR1, LCMT2, LIAT1, LIME1, LRFN3, LRRC14, LRRC41, LRRC47, LRWD1, LSM7, LYPLA2, LZTR1,
MAEA, MAF1, MANEAL, MAP2K2, MAP3K10, MARK2, MARS1, MAZ, MBD3, MBLAC1, MCAT, MCRIP2, MCRS1, MED11, MED18, MED19, MED24, MEGF8, MEN1, MEPCE, METRN, METTL13, METTL2B, MGAT4B, MICALL1,
MICOS13, MIEN1, MIIP, MLLT1, MLST8, MOB3A, MOB3C, MON1A, MPDU1, MRPL11, MRPL20, MRPL27, MRPL28, MRPL4, MRPL51, MRPL52, MRPL53, MRPL57, MRPL58, MRPS17, MRPS26, MRPS34, MRPS7, MTG2, MTOR,
MUL1, MUS81, MVB12A, MZF1, NABP2, NACC1, NAGPA, NAIF1, NAXE, NCDN, NCOA5, NDUFA3, NDUFA8, NDUFAF8, NDUFB10, NDUFB2, NDUFV3, NELFB, NEURL4, NF2, NFYC, NKIRAS2, NLE1, NMT1, NOL12,
NOMO1, NOP10, NOSIP, NPRL3, NR2F6, NRL, NSUN5, NUBP1, NUBP2, NUDT16L1, NUP62, OGFOD3, OPA3, OXLD1, P3H4, PAF1, PARD6A, PCGF1, PCNX3, PEF1, PET100, PFDN6, PGP, PHF23, PIAS4,
PICALM, PIGQ, PIN1, PLEKHJ1, PLXNA1, PMVK, PNPLA6, POLD1, POLDIP3, POLE4, POLR1G, POLR2E, POLR2L, POLR3H, POLR3K, POMGNT1, POMGNT2, POMT2, POP4, POP5, PPIL1, PPP1CA, PPP1R11, PPP1R16A, PPP1R37,
PPP1R3F, PPP1R7, PPP4C, PPP6R1, PPP6R2, PQBP1, PRCC, PRDM11, PREB, PRPF31, PRR14, PRRC2A, PSKH1, PSMC5, PSMD13, PSMD9, PSMG3, PSPN, PTCD1, PTDSS2, PTPA, PTPN18, PTPN23, PUS1, PUSL1,
PYCR2, PYGO2, R3HCC1, RAB11B, RABEP2, RABGGTA, RABIF, RABL6, RANBP3, RANGRF, RAVER1, RBM10, RBM15B, RBM23, RBM4B, RCC1, RCC1L, REPIN1, RER1, REXO4, RFX1, RFXANK, RHBDD3, RIC8A, RING1,
RIOK3, RIOX1, RITA1, RMND5B, RNASEH2C, RNF167, RNF220, RNF25, RNPEPL1, RPAP1, RPP21, RPP25L, RPP38, RPP40, RPS19BP1, RPS6KA4, RPUSD1, RPUSD3, RUVBL2, RXRA, SAC3D1, SAMD1, SAYSD1, SCAF1, SCAMP2,
SCAMP3, SCAMP4, SCAP, SCNM1, SCRIB, SCYL1, SDF2, SDF4, SDHAF2, SENP3, SETD1A, SF3B4, SGF29, SGTA, SH2B1, SH3BP5L, SHARPIN, SHKBP1, SIPA1L3, SIRT2, SIRT7, SLC12A9, SLC25A11, SLC25A39, SLC27A4,
SLC27A5, SLC33A2, SLC35A4, SLC35C1, SLC38A10, SLC38A12, SLC38A7, SLC39A3, SLC4A2, SLC52A2, SLC5A6, SLC61A1, SLC66A1, SMARCB1, SMARCD1, SMG5, SMPD2, SMUG1, SMYD5, SNAP47, SNAPC2, SNF8, SNRNP35, SNRPC, SNX11,
SNX17, SOX12, SPACA6, SPAG7, SPATA2, SPATA33, SPHK2, SPOUT1, SPR, SPRN, SPRYD3, SPSB2, SRCAP, SRRT, SSNA1, SSU72, STIP1, STK11IP, STK16, STK25, STOML1, STUB1, STX10, SUGP1, SUPT5H,
SURF2, SURF6, SYS1, SZRD1, TACO1, TADA3, TAF6, TAF6L, TAOK2, TARBP2, TBC1D10B, TBC1D13, TBC1D17, TBCB, TBCC, TBL3, TCHP, TCOF1, TCTA, TEPSIN, TESK1, TEX261, TEX264, TFPT, THAP11,
THEM6, THOC6, THOP1, THTPA, TIGD5, TIMELESS, TIMM13, TIMM22, TIMM50, TJAP1, TLE5, TMED1, TMEM101, TMEM129, TMEM147, TMEM150A, TMEM161A, TMEM186, TMEM201, TMEM203, TMEM208, TMEM216, TMEM222, TMEM223, TMEM250,
TMEM39B, TMEM79, TMUB1, TMUB2, TMX2, TNK1, TOE1, TOLLIP, TONSL, TOR2A, TPGS1, TPRA1, TPRN, TRADD, TRAPPC14, TRAPPC3, TRIM28, TRIM41, TRIM65, TRIR, TRMT1, TRMT61A, TRUB2, TSFM, TSLIG3C,
TSPAN17, TSR3, TSSC4, TTC31, TTLL12, TUSC2, TXLNA, TXN2, TXNL4A, U2AF2, UBE2J2, UBE2L3, UBE2M, UBE2Q1, UBL7, UBQLN4, UBTF, UCK1, UCP3, UFSP1, UPF1, UQCC2, UQCC4, UQCR11, URGCP,
USE1, USF2, USP19, USP21, USP5, VAC14, VMA12, VPS72, WDR13, WDR18, WDR24, WDR5, WDR83, WDR83OS, WIZ, WRAP53, XKR8, XTBD1, YDJC, YJU2, YKT6, YPEL2, ZBED4, ZBTB17, ZBTB22,
ZBTB3, ZBTB40, ZBTB45, ZBTB7A, ZC3H10, ZC3H18, ZC3H4, ZC3HC1, ZDHHC16, ZDHHC8, ZFAT, ZFP41, ZFTRAF1, ZGLP1, ZMAT5, ZMYM2, ZNF202, ZNF213, ZNF219, ZNF282, ZNF316, ZNF319, ZNF32, ZNF341, ZNF408,
ZNF414, ZNF444, ZNF48, ZNF512B, ZNF524, ZNF574, ZNF576, ZNF579, ZNF580, ZNF628, ZNF646, ZNF653, ZNF668, ZNF672, ZNF688, ZNF691, ZNF696, ZNF747, ZNF768, ZNF771, ZNF777, ZNF784, ZNF786, ZNF787, ZNF837,
ZNF865, ZNHIT2, ZSCAN22, ZSCAN5A, ZSWIM1, ZSWIM3, ZSWIM7

Transcription factor: FIZ1 (FLT3 interacting zinc finger 1)
